Organism: Homo sapiens
Source: Harmonizome dataset HuGE Navigator Gene-Phenotype Associations
Set type: phenotype
Association: gene-phenotype associations by automated GWAS curation
Measurement: genetic association by text-mining

Genes (15):
CD14, CTLA4, GSTM1, GSTP1, GSTT1, HLA-DQA1, HLA-DQB1, IL1B, IL1RN, TLR4, TNF, TNFRSF1A, TNFRSF1B, TOP2A, XRCC1

Set: Lymphoma, Mucosa-Associated Lymphoid Tissue
